Curated Gene Ontology annotations of one organism
Evidence codes: IDA direct assay

oligosaccharide binding (molecular function, GO:0070492)
- C0HMD8 (Cyanovirin-N homolog): enables, IDA PMID:39956341

Organism: Didemnum molle
